# ER to Golgi vesicle-mediated transport (GO:0006888)

Organism: Caenorhabditis elegans
Source: WormEnrichr library GO Biological Process 2018
Set type: genes annotated to a Gene Ontology biological process

Genes (57):
- trpp-8 (Trafficking protein particle complex subunit 8)
- tmed-10 (GOLD domain-containing protein)
- tmed-3 (GOLD domain-containing protein)
- ergi-2 (Endoplasmic reticulum-Golgi intermediate compartment protein 2)
- trpp-3 (Trafficking protein particle complex subunit 3 homolog)
- rab-1 (RAB family)
- uso-1 (Uso1_p115_head domain-containing protein)
- pgap-1 (GPI inositol-deacylase)
- mppe-1 (Metallophosphoesterase 1 homolog)
- ile-1 (L-type lectin-like domain-containing protein)
- cope-1 (Coatomer subunit epsilon)
- tmed-12 (GOLD domain-containing protein)
- ZK792.7 (Calcineurin-like phosphoesterase domain-containing protein;Inner membrane protein)
- npp-20 (Protein SEC13 homolog)
- erd-2.1 (ER lumen protein-retaining receptor erd-2.1)
- tmed-13 (GOLD domain-containing protein)
- tfg-1 (Protein tfg-1)
- erd-2.2 (ER lumen protein-retaining receptor erd-2.2)
- ergi-3 (Endoplasmic reticulum-Golgi intermediate compartment protein 3)
- syx-5 (Putative syntaxin-5)
- sec-31 (WD_REPEATS_REGION domain-containing protein)
- gon-1 (A disintegrin and metalloproteinase with thrombospondin motifs gon-1;Peptidase M12B domain-containing protein)
- W09G3.8 (Immediate early response 3-interacting protein 1)
- ergi-1 (Endoplasmic reticulum-Golgi intermediate compartment protein 1)
- rab-33 (Ras-related protein Rab-33)
- rab-19 (Ras-related protein Rab-43)
- copb-2 (putative coatomer subunit beta')
- Y41C4A.11 (LITAF domain-containing protein)
- trpp-1 (Trafficking protein particle complex subunit)
- rab-30 (Ras-related protein Rab-30)
- sec-16A.1 (Protein transport protein sec-16A.1)
- yif-1 (Protein YIF1)
- sec-23 (Protein transport protein SEC23)
- rfgp-2 (ARF GTPase activating Protein)
- trpp-6 (Trafficking protein particle complex subunit 6B)
- Y54G2A.18 (Endoplasmic reticulum transmembrane protein)
- vti-1 (t-SNARE coiled-coil homology domain-containing protein)
- tbc-20 (Rab-GAP TBC domain-containing protein)
- ykt-6 (synaptobrevin family protein)
- sel-9 (Suppressor/enhancer of lin-12 protein 9)
- trpp-5 (Trafficking protein particle complex subunit 5)
- sec-22 (Vesicle-trafficking protein SEC22b)
- memb-2 (Golgi SNAP receptor complex member 2)
- sar-1 (Small COPII coat GTPase SAR1)
- trpp-4 (Trafficking protein particle complex subunit)
- tmed-4 (GOLD domain-containing protein)
- ile-2 (L-type lectin-like domain-containing protein)
- tmed-1 (GOLD domain-containing protein)
- hpo-11 (Protein kinase domain-containing protein)
- C26C6.9 (GOLD domain-containing protein)
- copb-1 (Coatomer subunit beta)
- copd-1 (putative coatomer subunit delta)
- copa-1 (Coatomer subunit alpha)
- gos-28 (Golgi SNAP receptor complex member 1)
- czw-1 (Centromere/kinetochore protein zw10 homolog)
- memb-1 (Golgi SNAP receptor complex member 2 homolog memb-1)
- copg-1 (Coatomer subunit gamma;putative coatomer subunit gamma)
